Organism: Xenopus tropicalis
Source: Alliance of Genome Resources disease annotations
Evidence codes: IEA electronic annotation

Associated genes (1):
- sumo1 (small ubiquitin like modifier 1): implicated via orthology, IEA based on SUMO1 (Hsa)

Disease: orofacial cleft 10
An orofacial cleft that has material basis in mutation in the SUMO1 gene on chromosome 2q33.
Identifier: DOID:0080403
Synonyms: nonsyndromic cleft lip with or without cleft palate 10; OFC10
Parent terms: is a orofacial cleft
